cardiac cell fate specification
Homo sapiens, miEAA, miRPathDB GO Biological process mature

microRNAs (1):
hsa-miR-4691-5p
